Disease: polymyositis
Species: Xenopus laevis
Database: Alliance of Genome Resources disease annotations
Description: A myositis that is characterized by muscle weakness affecting both sides of your body.
Identifier: DOID:0080745
Synonyms: idiopathic polymyositis; Multiple Myositis; Myositides, Multiple; polymyositides; polymyositis ossificans
Parent terms: is a autoimmune disease of musculoskeletal system; is a primary immunodeficiency disease; is a myositis
Child terms with annotated genes: dermatomyositis (40)
Evidence codes: IEA electronic annotation

Associated genes (19):
- ccr2.S (chemokine (C-C motif) receptor 2 S homeolog): marker via orthology, IEA based on CCR2 (Hsa)
- tnfrsf1a.S (TNF receptor superfamily member 1A S homeolog): marker via orthology, IEA based on TNFRSF1A (Hsa)
- mmp9.S (matrix metallopeptidase 9 gene 1 S homeolog): marker via orthology, IEA based on MMP9 (Hsa)
- tnfrsf1a.L (TNF receptor superfamily member 1A L homeolog): marker via orthology, IEA based on TNFRSF1A (Hsa)
- robo1.L (roundabout guidance receptor 1 L homeolog): marker via orthology, IEA based on ROBO1 (Hsa)
- ccr2.L (chemokine (C-C motif) receptor 2 L homeolog): marker via orthology, IEA based on CCR2 (Hsa)
- ifng.S (interferon gamma S homeolog): marker via orthology, IEA based on IFNG (Hsa)
- hgf.L (hepatocyte growth factor L homeolog): marker via orthology, IEA based on HGF (Hsa)
- stat4.L (signal transducer and activator of transcription 4 L homeolog): implicated via orthology, IEA based on STAT4 (Hsa)
- pms1.S (PMS1 homolog 1, mismatch repair system component S homeolog): implicated via orthology, IEA based on PMS1 (Hsa)
- hgf.S (hepatocyte growth factor S homeolog): marker via orthology, IEA based on HGF (Hsa)
- ifng.L (interferon gamma L homeolog): marker via orthology, IEA based on IFNG (Hsa)
- slit2.S (slit guidance ligand 2 S homeolog): marker via orthology, IEA based on SLIT2 (Hsa)
- il18.S (interleukin 18 gene 1 S homeolog): marker via orthology, IEA based on IL18 (Hsa)
- slit2.L (slit guidance ligand 2 L homeolog): marker via orthology, IEA based on SLIT2 (Hsa)
- mmp9.2.L (matrix metallopeptidase 9 gene 2 L homeolog): marker via orthology, IEA based on MMP9 (Hsa)
- il18.L (interleukin 18 gene 1 L homeolog): marker via orthology, IEA based on IL18 (Hsa)
- mmp9.2.S (matrix metallopeptidase 9 gene 2 S homeolog): marker via orthology, IEA based on MMP9 (Hsa)
- robo1.S (roundabout guidance receptor 1 S homeolog): marker via orthology, IEA based on ROBO1 (Hsa)

Further genes annotated to more specific terms (23):
- tlr9.L (toll like receptor 9 L homeolog)
- vdr.S (vitamin D receptor S homeolog)
- gstm1.S (glutathione S-transferase mu 1 S homeolog)
- cd40.S (CD40 molecule, TNF receptor superfamily member 5 S homeolog)
- cfb.L (complement factor B L homeolog)
- vdr.L (vitamin D receptor L homeolog)
- mbl2.L (mannose binding lectin 2 L homeolog)
- fas.S (Fas cell surface death receptor S homeolog)
- lta.L (lymphotoxin alpha L homeolog)
- tnf.L (tumor necrosis factor L homeolog)
- cd40lg.S (CD40 ligand (TNF superfamily, member 5, hyper-IgM syndrome) S homeolog)
- tlr2.S (toll like receptor 2 S homeolog)
- c3.S (complement C3 S homeolog)
- tnf.S (tumor necrosis factor S homeolog)
- tlr2.L (toll like receptor 2 L homeolog)
- cfb.S (complement factor B S homeolog)
- cd40.L (CD40 molecule, TNF receptor superfamily member 5 L homeolog)
- cd36.S (CD36 molecule (CD36 blood group) S homeolog)
- c3.L (complement C3 L homeolog)
- cd36.L (CD36 molecule (CD36 blood group) L homeolog)
- cd40lg.L (CD40 ligand (TNF superfamily, member 5, hyper-IgM syndrome) L homeolog)
- lta.S (lymphotoxin alpha S homeolog)
- otulin.S (OTU deubiquitinase with linear linkage specificity S homeolog)
